Organism: Homo sapiens
Source: miEAA, miRWalk GO mature

microRNAs (11):
- hsa-miR-1-3p
- hsa-miR-124-3p
- hsa-miR-132-3p
- hsa-miR-146a-5p
- hsa-miR-155-5p
- hsa-miR-199b-5p
- hsa-miR-335-5p
- hsa-miR-34a-5p
- hsa-miR-375-3p
- hsa-miR-92a-3p
- hsa-miR-92b-3p

microRNA set: GO0035457 cellular response to interferon alpha
